PMC6491938-mmc1.docx-0-MTOR MTOR
Homo sapiens, Enrichr library Rummagene kinases

Study: PMC6491938
Set type: gene sets mined from supplementary tables of open-access papers
Resource: https://rummagene.com/

Genes (54):
NOTCH2, MYCLP1, PRDM1, NFKBIA, GRIN2B, PDGFRA, PRF1, NAT2, PLAG1, PRKACA, PCDH11Y, PIK3CA, NAT1, PGR, PAX5, PALB2, PARP2, PALLD, PARP1, PKD1, PAK3, PKD2, PHOX2B, NKX2-1, NRAS,
PRKCI, ALDH7A1, MUTYH, PCDH11X, PIK3CG, POLD1, NTRK1, NF1, POT1, PMS1, POLE, PDK1, NF2, MYCN, PBRM1, NSD1, NBN, PLK1, NCOA4, NOTCH1, POLH, PKHD1, PDGFRB, MYCL, PIK3R1,
PMS2, PRKN, NPM1, MYD88
